mitochondrial complex IV deficiency nuclear type 18
Homo sapiens, Rat Genome Database disease ontology annotations

A COX deficiency, benign infantile mitochondrial myopathy that has material basis in homozygous or compound heterozygous mutation in the COX6A2 gene on chromosome 16p11.2.

Identifier: DOID:0070503
Synonyms: COX6A2-related condition; MC4DN18
Parent terms: is a autosomal recessive disease; is a COX deficiency, benign infantile mitochondrial myopathy
Evidence codes: IAGP association of genotype and phenotype

Genes annotated directly (1):
- COX6A2 (cytochrome c oxidase subunit 6A2): IAGP from OMIM; IAGP from ClinVar PMID:25741868
